Disease: Brown-Vialetto-Van Laere syndrome 1
Species: Drosophila melanogaster
Database: Alliance of Genome Resources disease annotations
Description: A Brown-Vialetto-Van Laere syndrome that is characterized by progressive bulbar palsy with sensorineural deafness that has material basis in homozygous or compound heterozygous mutation in the C20ORF54 gene (SLC52A3) on chromosome 20p13.
Identifier: DOID:0080785
Synonyms: BVVLS1
Parent terms: is a Brown-Vialetto-Van Laere syndrome; is a autosomal recessive disease
Evidence codes: IEA electronic annotation

Associated genes (1):
- Rift (Riboflavin transporter): implicated via orthology, IEA based on SLC52A3 (Hsa)
